Set: Acquired agranulocytosis
Species: Homo sapiens
Database: Enrichr library Rare Diseases AutoRIF ARCHS4 Predictions
Set type: genes associated with a disease
Resource: https://amp.pharm.mssm.edu/geneshot/

Genes (200):
ABCA7, ABTB1, AC018755.18, ADAM8, ADGRE3, ADGRE5, ADGRG3, AKNA, ALOX5, AOAH, AP5B1, APBB1IP, APOBEC3A, APOBR, ARAP1, ARHGAP25, ARHGAP27, ARHGAP30, ARHGAP4, ARHGAP45, ARHGAP9, ARHGEF1, ARRB2, ATG16L2, BTN3A1,
C19orf38, C5AR1, CCDC88B, CCR3, CD300LB, CD37, CD53, CD74, CDC42SE1, CEACAM3, CFP, CLEC7A, CORO1A, CORO7, CPPED1, CSF2RB, CSK, CTSS, CXCR1, CXCR2, CYBA, CYBC1, CYTH1, CYTH4, DEF6,
DOK3, DPEP2, EFHD2, EVI2B, FAM157A, FCGR3A, FCGR3B, FFAR2, FGD3, FGR, FMNL1, FPR1, FPR2, FRAT1, GLT1D1, GMIP, GNAI2, GPSM3, GRK2, HCK, HCLS1, HLA-A, HLA-C, HLA-DPB1, HLA-DQB1,
HLA-E, HRH2, ICAM3, IFITM2, IL16, IL17RA, IL6R, IRF1, IRF9, ITGAX, ITM2B, JAK3, JAML, LAPTM5, LCP1, LGALS9, LILRA1, LILRA2, LILRA5, LILRA6, LILRB2, LILRB3, LIMD2, LITAF, LLNLF-173C4.2,
LRCH4, LRRC25, LSP1, LYN, MEFV, MMP25, MNDA, MOB3A, MPEG1, MSRB1, MX2, MXD1, MYD88, MYO1F, MYO1G, NADK, NBEAL2, NCF1, NCF1B, NCF1C, NCF2, NCF4, NFAM1, NLRC5, NOD2,
OSCAR, P2RY13, PARVG, PIK3CD, PIK3R5, PILRA, PLCB2, PLEKHO2, PPM1M, PPP1R18, PRKCD, PSD4, PSTPIP1, PTAFR, PTK2B, PTPN6, R3HDM4, RAC2, RARA, RASGRP2, RASGRP4, RASSF5, RGS14, RHOG, RIN3,
RIPOR2, RNF149, RNF166, RP11-34P13.15, RPS6KA1, S1PR4, SASH3, SECTM1, SELL, SELPLG, SH3BP1, SHKBP1, SIGLEC14, SIGLEC5, SIGLEC9, SIPA1, SIRPB1, SIRPB2, SLC11A1, SLC12A9, SMAP2, SPI1, STAT6, STXBP2, TAP1,
TBC1D10C, TBXAS1, TCIRG1, TFEB, THEMIS2, TLR2, TLR6, TLR8, TLR9, TMEM71, TNFRSF10C, TNFRSF14, TNFRSF1B, TREML2, TXNIP, TYK2, UNC13D, VASP, VNN2, VSIR, WAS, WIPF1, XPO6, YPEL3, ZDHHC18
